Organism: Saccharomyces cerevisiae S288C
Source: Alliance of Genome Resources disease annotations
Evidence codes: IEA electronic annotation

Associated genes (1):
- DIE2 (dolichyl-P-Glc:Glc(2)Man(9)GlcNAc(2)-PP-dolichol alpha-1,2- glucosyltransferase): implicated via orthology, IEA based on ALG10B (Hsa)

Disease: long QT syndrome 2
A long QT syndrome that has material basis in dominant inheritance of mutation in the KCNH2 gene on chromosome 7q36.1.
Identifier: DOID:0110645
Synonyms: KCNH2-RELATED LONG QT SYNDROME; LONG QT SYNDROME, BRADYCARDIA-INDUCED; LQT2
Parent terms: is a autosomal dominant disease; is a digenic disease; is a long QT syndrome
